Gene set: schizophrenia
Organism: Homo sapiens
Source: Harmonizome dataset HPO Gene-Disease Associations
Set type: phenotype
Association: gene-phenotype associations by mapping disease genes to disease phenotypes
Measurement: association by data aggregation
A major psychotic disorder characterized by abnormalities in the perception or expression of reality. It affects the cognitive and psychomotor functions. Common clinical signs and symptoms include delusions, hallucinations, disorganized thinking, and retreat from reality.. A severe emotional disorder of psychotic depth characteristically marked by a retreat from reality with delusion formation, HALLUCINATIONS, emotional disharmony, and regressive behavior. (Experimental Factor Ontology, EFO_0000692)
Link: http://compbio.charite.de/hpoweb/showterm?id=HP:0100753

Genes (5):
- DISC2 (disrupted in schizophrenia 2)
- TBX1 (T-box transcription factor 1)
- SHANK3 (SH3 and multiple ankyrin repeat domains 3)
- WFS1 (wolframin ER transmembrane glycoprotein)
- ATP2A2 (ATPase sarcoplasmic/endoplasmic reticulum Ca2+ transporting 2)
